Gene list: Nephroblastoma
Species: Homo sapiens
Database: Enrichr library DisGeNET
Set type: genes associated with a disease
Resource: https://www.disgenet.org

Genes (369):
PIK3CG, MYH11, LINC00473, HPT, ASXL1, NFE2L2, PTH, PLXNA1, CDKN1C, CA9, IFNB1, GATA1, TGFB1, PAX2, RIMS2, NGF, PHF2, MIR23A, BAALC, CDKN3, GLIPR1, RBP2, MIR193A, PAX6, TRBV20OR9-2,
SLC5A5, RPL10, CAT, MCM2, MIR370, INS, HTC2, NHS, PTGS2, CCN2, RET, IGHV1-12, MET, FZD1, CD14, PKHD1, FBXW7, MSH3, F2RL3, EFS, EPHB2, SLC67A1, PAF1, TCN2, WNT4,
PPP2R1A, CD34, PCSK9, POU2F2, PAX8, CALB2, CCND2, PRTN3, ZNF224, SIX2, PCDHA@, USP18, TES, MDK, MSX1, MIR215, PODXL, NR2F2, BLCAP, CDK4, MPZ, CD53, SPI1, FN1, TSG101,
PAWR, POU6F2, AREG, GAPDH, LIN28B, WT3, KMT2A, TRIP13, HOXD10, RASSF1, GATA2, IGF1R, WT2, CTNNA1, MAPK3, EGR3, SRY, MIR562, NPHS1, PIK3CD, TGFA, TRIM28, RBBP7, MLLT1, PBX1,
BMPR1A, TET2, HSP90AA1, ACTN4, PIK3CB, DNASE1, SAT2, TSC1, HGF, CTCF, HPGDS, BCR, HSPA4, TP73, MIB1, CIB2, PTPA, EYA1, TBXA2R, PGR, S1PR2, CSF3, AMH, IRF8, AMER2,
NR0B1, PRKCA, NPY, HRAS, FH, NCKIPSD, C19orf48P, SLC38A2, GDNF, FANCB, PRM1, MPG, EGFR, PWAR4, HACE1, LMX1B, IFI16, ATN1, UVRAG, MTTP, DIS3L2, TP53, TERF2, FUT4, NR5A1,
CKAP4, BUB1B, GABPA, DIS3, FANCL, GCY, STAT1, BBS9, CORO1A, SYNPO, PIK3CA, LINC01194, DLK1, PECAM1, RRM1, PPP1R2C, KRT88P, RPE65, NR2C2, SALL4, AR, SET, WWOX, SEMA6A, EOLA1-DT,
WNT5A, TP63, BRCA1, BDNF, VHL, JAG1, MAP3K7, SOSTDC1, TIMP4, MIR590, SGSM3, HLA-DRB1, SFRP1, ERBB2, MIR21, TRIM37, IGF2R, THOP1, TOP2A, PTCH1, MIR19B1, ZFPM2, MIR195, FGF8, ATF3,
IFNG, MYCN, NCOA6, BRCA2, DROSHA, VEGFA, MLH1, EMG1, ABCC1, VDR, THBS1, APC, DEL11P13, RUNX1T1, CD44, CHUK, WT1-AS, MIR192, EZH2, KTWS, DGCR8, SMARCB1, SLC2A1, APOBEC3A_B, EGR2,
GPC4, PRDM2, ALDH1A1, NONO, CTR9, EMD, CCND1, KLK3, NPM1, CTNNA3, ABL1, KRAS, ADGRE5, RNF40, MIR141, PDGFRB, FASLG, PTN, DEK, CDH11, ABCB1, THY1, BCORL1, H19-ICR, PTEN,
BCL2, XPO5, PALB2, TERT, WT1, CD24, ADAR, CASP8, CHL1, GUSB, PHLDA1, NPHS2, VPS4B, OSR1, RASSF7, BMP7, CDKN2A, NSD1, PROM1, STIM1, NCAM1, TGFB2, ESR1, TIMP1, FLT3,
IL4, SIX3, IGF2, NRAS, TERF1, APOBEC3A, ITGAX, BCL2A1, PDGFA, SPRY1, FLI1, RNMT, CRABP2, TCHP, CTNNB1, FZD7, MEG3, NNAT, ARID1A, CSF2, TBC1D9, BCOR, MAP3K4, GPC3, CD38,
WT4, FGF3, HIF1A, QRSL1, ENO2, MBTPS1, BMP2, DNMT3A, REST, TTN, PIAS4, DLG2, DCC, DICER1, RUNX1, CALCA, H19, KCNQ1OT1, LIN28A, PMS2, MDM4, PHLDA2, HLA-A, RARA, KLHL2,
AMER1, PRAME, FZD5, DES, CSF3R, NKX2-1, VIM, KIT, SIX1, ROR1, KCNQ1, ABCA1, HBB, EWSR1, IL15, HOXB4, WTIP, CCN3, CIC, ACVR2B, CDH1, CCN1, NES, CD99, MAX,
FLII, RIN1, COL6A3, IGF2-AS, CITED1, SALL2, EGR1, INTS2, IL2, CEBPA, MIR200C, RNA18SN5, ARHGAP24, FSHB, STAT3, REN, MVP, E2F3, DKK1
